Organism: Mus musculus
Source: Enrichr library MGI Mammalian Phenotype 2017
Set type: genes associated with a phenotype

Genes (45):
- Fmn1 (formin 1)
- Igf2 (insulin-like growth factor 2)
- Hoxa11 (homeobox A11)
- Sparc (secreted acidic cysteine rich glycoprotein)
- Pgr (progesterone receptor)
- Stat1 (signal transducer and activator of transcription 1)
- Fgfr3 (fibroblast growth factor receptor 3)
- Col9a1 (collagen, type IX, alpha 1)
- Prrx1 (paired related homeobox 1)
- Zbtb16 (zinc finger and BTB domain containing 16)
- Zmpste24 (zinc metallopeptidase, STE24)
- Lnpk (lunapark, ER junction formation factor)
- Rnf10 (ring finger protein 10)
- Csf1 (colony stimulating factor 1 (macrophage))
- Ror2 (receptor tyrosine kinase-like orphan receptor 2)
- Foxc1 (forkhead box C1)
- Hoxd12 (homeobox D12)
- Shh (sonic hedgehog signaling molecule)
- Dnase1l2 (deoxyribonuclease 1-like 2)
- Cyp27b1 (cytochrome P450, family 27, subfamily b, polypeptide 1)
- Runx2 (runt related transcription factor 2)
- Cyp51 (cytochrome P450, family 51)
- Ctsk (cathepsin K)
- Chst14 (carbohydrate sulfotransferase 14)
- Evc (EvC ciliary complex subunit 1)
- Lrrk1 (leucine-rich repeat kinase 1)
- Smpd3 (sphingomyelin phosphodiesterase 3, neutral)
- Idua (iduronidase, alpha-L)
- Stard10 (StAR related lipid transfer domain containing 10)
- Acsl4 (acyl-CoA synthetase long-chain family member 4)
- C1rl (complement component 1, r subcomponent-like)
- Hells (helicase, lymphoid specific)
- Trp53 (transformation related protein 53)
- Klf10 (Kruppel-like transcription factor 10)
- Col9a2 (collagen, type IX, alpha 2)
- Vdr (vitamin D (1,25-dihydroxyvitamin D3) receptor)
- Socs2 (suppressor of cytokine signaling 2)
- Duoxa2 (dual oxidase maturation factor 2)
- Gdf5 (growth differentiation factor 5)
- Pcsk5 (proprotein convertase subtilisin/kexin type 5)
- Bmp5 (bone morphogenetic protein 5)
- Acp5 (acid phosphatase 5, tartrate resistant)
- Tent5a (terminal nucleotidyltransferase 5A)
- Grem1 (gremlin 1, DAN family BMP antagonist)
- Cpap (centrosome assembly and centriole elongation protein)

Gene set: MP:0000558 abnormal tibia morphology
